Organism: Homo sapiens
Source: Enrichr library PFOCR Pathways 2023
Set type: genes read from a pathway figure of a published paper
Resource: https://pfocr.wikipathways.org/

Genes (30):
RNASE2A TFAM PLIN2 RARRES2 H2-Q7 IFNK GM8909 H2-Q10 GM10499 H2-Q6 H2-Q1 CXCL1 H2-D1 CCL3 H2-Q4 H2-BL CCL14 RNASE2 CCR5 CHD2 NBR1 CCR3 H2-K1 H2-Q2 HLA-A
CXCL2 CXCL9 RNASE2B HGF IL26

Gene set: PMC3787041 F5
Study: PMC3787041
